GO term: protein localization to endoplasmic reticulum
Species: Bos taurus
Database: Gene Ontology annotations
Description: A process in which a protein is transported to, or maintained in, a location within the endoplasmic reticulum.
Identifier: GO:0070972
Synonyms: protein localisation in endoplasmic reticulum; protein localization in endoplasmic reticulum; protein localization in ER
Parent terms: is a protein localization to organelle
Child terms with annotated genes: maintenance of protein localization in endoplasmic reticulum (9)
Aspect: biological process
Evidence codes: IEA electronic annotation; ISS sequence or structural similarity

Genes annotated directly (6):
- PPP1R15A (protein phosphatase 1 regulatory subunit 15A): involved in, IEA
- DDRGK1 (DDRGK domain containing 1): involved in, IEA; ISS
- STING1 (stimulator of interferon response cGAMP interactor 1): involved in, IEA
- GABARAPL2 (GABA type A receptor associated protein like 2): involved in, IEA; ISS
- ANK2 (ankyrin 2): involved in, IEA
- VAPA (VAMP associated protein A): involved in, ISS

Further genes annotated to more specific terms (9):
KDELR3, INSIG2, FREY1, RER1, HSPA5, INSIG1, OS9, KDELR2, KDELR1
